microRNA set: positive regulation of lamellipodium assembly
Species: Mus musculus
Database: miEAA, miRPathDB GO Biological process mature

microRNAs (1):
- mmu-miR-2861
